Transcription factor: Zic2 (zinc finger protein of the cerebellum 2)
Species: Mus musculus
Database: TransmiR v3, ChIP-seq

Level 1: binding at a predicted promoter (240):
mmu-mir-21c, mmu-mir-5616, mmu-mir-7082, mmu-mir-7666, mmu-mir-7654, mmu-mir-338, mmu-mir-7040, mmu-mir-3093, mmu-mir-1901, mmu-mir-146b, mmu-mir-7046, mmu-mir-12191, mmu-mir-203b, mmu-mir-21b, mmu-mir-409, mmu-mir-204, mmu-mir-6901, mmu-mir-453, mmu-mir-7578, mmu-mir-6915, mmu-mir-432, mmu-mir-6366, mmu-mir-1942, mmu-mir-6962, mmu-mir-6969,
mmu-mir-9-3, mmu-mir-7239, mmu-mir-1893, mmu-mir-485, mmu-mir-668, mmu-mir-5624, mmu-mir-12203, mmu-mir-7092, mmu-mir-10a, mmu-mir-551b, mmu-mir-181d, mmu-mir-6996, mmu-mir-3097, mmu-mir-762, mmu-mir-1900, mmu-mir-7045, mmu-mir-5135, mmu-mir-1931, mmu-mir-6922, mmu-mir-5623, mmu-mir-6974, mmu-mir-12206, mmu-mir-98, mmu-mir-130a, mmu-mir-1271,
mmu-mir-136, mmu-mir-9-1, mmu-mir-6402, mmu-mir-425, mmu-mir-1934, mmu-mir-3089, mmu-mir-12202, mmu-mir-5098, mmu-mir-3967, mmu-mir-3063, mmu-mir-107, mmu-mir-7055, mmu-mir-9b-1, mmu-mir-688, mmu-mir-1956, mmu-mir-331, mmu-mir-6906, mmu-mir-1970c, mmu-mir-6908, mmu-let-7f-2, mmu-mir-5627, mmu-mir-133a-2, mmu-mir-3079, mmu-mir-383, mmu-mir-24-1,
mmu-mir-3086, mmu-mir-124b, mmu-mir-142a, mmu-mir-1898, mmu-mir-7231, mmu-mir-1231, mmu-mir-185, mmu-mir-3473c, mmu-mir-3057, mmu-mir-7664, mmu-mir-193a, mmu-mir-9768, mmu-mir-7022, mmu-mir-7031, mmu-mir-7243, mmu-mir-3104, mmu-mir-412, mmu-mir-6396, mmu-mir-32, mmu-mir-1247, mmu-mir-410, mmu-mir-5120, mmu-mir-219b, mmu-mir-8114, mmu-mir-7213,
mmu-mir-7073, mmu-mir-7090, mmu-mir-497b, mmu-mir-194-2, mmu-mir-3072, mmu-mir-6383, mmu-mir-6374, mmu-mir-6932, mmu-mir-12194, mmu-mir-346, mmu-mir-760, mmu-mir-132, mmu-mir-5126, mmu-mir-101c, mmu-mir-7063, mmu-mir-7004, mmu-mir-134, mmu-mir-3075, mmu-mir-369, mmu-mir-6956, mmu-mir-212, mmu-mir-219a-1, mmu-mir-9b-3, mmu-mir-7240, mmu-mir-7679,
mmu-mir-1190, mmu-mir-126a, mmu-mir-191, mmu-mir-1a-1, mmu-mir-1962, mmu-mir-3618, mmu-mir-377, mmu-mir-1970b, mmu-mir-1945, mmu-mir-216b, mmu-mir-7044, mmu-mir-326, mmu-mir-1955, mmu-mir-6914, mmu-mir-26b, mmu-mir-5124a, mmu-mir-7014, mmu-mir-12185, mmu-mir-1306, mmu-mir-7656, mmu-mir-342, mmu-mir-12178, mmu-mir-181c, mmu-mir-8110, mmu-mir-6376,
mmu-mir-12192, mmu-mir-484, mmu-mir-135b, mmu-mir-6930, mmu-mir-7226, mmu-mir-8101, mmu-mir-8091, mmu-mir-541, mmu-mir-763, mmu-mir-192, mmu-mir-6898, mmu-mir-434, mmu-mir-6927, mmu-mir-1954, mmu-mir-6925, mmu-mir-339, mmu-mir-12205, mmu-mir-129-1, mmu-mir-7006, mmu-mir-12193, mmu-mir-1950, mmu-mir-6395, mmu-mir-3083, mmu-mir-876, mmu-mir-12180,
mmu-mir-3473e, mmu-mir-5615-1, mmu-mir-330, mmu-mir-3475, mmu-mir-6409, mmu-mir-142b, mmu-mir-7118, mmu-mir-128-2, mmu-mir-6368, mmu-mir-7025, mmu-mir-8097, mmu-mir-7039, mmu-mir-455, mmu-mir-6413, mmu-mir-701, mmu-mir-6982, mmu-mir-8120, mmu-mir-7687, mmu-mir-504, mmu-mir-486a, mmu-mir-5710, mmu-mir-5104b, mmu-mir-7657, mmu-mir-1946b, mmu-mir-9-2,
mmu-mir-8109, mmu-mir-3102, mmu-mir-27b, mmu-mir-698, mmu-mir-1941, mmu-mir-8116, mmu-mir-23b, mmu-mir-12197, mmu-mir-1905, mmu-mir-1936, mmu-mir-7002, mmu-mir-496a, mmu-mir-6387, mmu-mir-3080, mmu-mir-7220, mmu-mir-5620, mmu-mir-3113, mmu-mir-7085, mmu-mir-6939, mmu-mir-7062, mmu-mir-26a-1, mmu-mir-483, mmu-mir-7673, mmu-mir-5100, mmu-mir-382,
mmu-mir-8105, mmu-mir-7689, mmu-mir-6896, mmu-mir-1192, mmu-mir-12200, mmu-mir-6921, mmu-mir-7669, mmu-mir-5709, mmu-mir-721, mmu-mir-6236, mmu-mir-873a, mmu-mir-154, mmu-mir-12201, mmu-mir-7053, mmu-mir-7087

Level 2: binding at a promoter supported by high-throughput data (255):
mmu-mir-7677, mmu-mir-193b, mmu-mir-592, mmu-mir-6538, mmu-mir-6986, mmu-mir-6900, mmu-mir-7041, mmu-mir-7219, mmu-mir-7015, mmu-mir-302c, mmu-mir-6941, mmu-mir-6391, mmu-mir-7115, mmu-mir-302d, mmu-mir-302a, mmu-mir-20a, mmu-mir-5125, mmu-mir-7021, mmu-mir-452, mmu-mir-874, mmu-mir-6994, mmu-mir-7000, mmu-mir-6936, mmu-mir-350, mmu-mir-7670,
mmu-mir-8112, mmu-mir-3473d, mmu-mir-8107, mmu-mir-653, mmu-mir-1927, mmu-mir-7023, mmu-mir-6400, mmu-mir-7020, mmu-mir-148a, mmu-mir-1929, mmu-mir-6907, mmu-mir-29b-2, mmu-mir-687, mmu-mir-6968, mmu-mir-7068, mmu-mir-8098, mmu-mir-7003, mmu-mir-186, mmu-mir-6403, mmu-mir-378a, mmu-let-7e, mmu-mir-7067, mmu-mir-700, mmu-mir-7225, mmu-mir-6987,
mmu-mir-1843b, mmu-mir-96, mmu-mir-7019, mmu-mir-1933, mmu-mir-7013, mmu-mir-8093, mmu-mir-6392, mmu-mir-6371, mmu-mir-3569, mmu-mir-219c, mmu-mir-292a, mmu-mir-6967-1, mmu-mir-3473f, mmu-mir-7663, mmu-mir-3084-2, mmu-mir-678, mmu-mir-1291, mmu-mir-30d, mmu-mir-7026, mmu-mir-6946, mmu-mir-5621, mmu-mir-6954, mmu-mir-146a, mmu-mir-5106, mmu-mir-7662,
mmu-mir-574, mmu-mir-6951, mmu-mir-7033, mmu-mir-1843a, mmu-mir-7051, mmu-mir-691, mmu-mir-1947, mmu-mir-7075, mmu-mir-302b, mmu-mir-29c, mmu-mir-6944, mmu-mir-7029, mmu-mir-7001, mmu-mir-6933, mmu-mir-151, mmu-let-7f-1, mmu-mir-6940, mmu-mir-135a-1, mmu-mir-879, mmu-mir-449b, mmu-mir-6947, mmu-mir-7042, mmu-mir-1938, mmu-mir-6920, mmu-mir-125a,
mmu-mir-1982, mmu-mir-7069, mmu-mir-7675, mmu-mir-7079, mmu-mir-704, mmu-mir-3084-1, mmu-mir-7a-1, mmu-mir-7052, mmu-mir-3094, mmu-mir-3077, mmu-mir-744, mmu-mir-295, mmu-mir-692-1, mmu-mir-7037, mmu-mir-6984, mmu-mir-8104, mmu-mir-7061, mmu-mir-6938, mmu-mir-6992, mmu-mir-203, mmu-mir-719, mmu-mir-19b-1, mmu-mir-7659, mmu-mir-7024, mmu-mir-8100,
mmu-mir-99b, mmu-mir-6407, mmu-mir-7682, mmu-mir-291b, mmu-mir-6997, mmu-mir-101b, mmu-mir-92a-1, mmu-mir-293, mmu-mir-6942, mmu-mir-489, mmu-mir-7224, mmu-mir-7065, mmu-mir-6970, mmu-mir-3062, mmu-mir-5134, mmu-mir-6993, mmu-mir-17, mmu-mir-7048, mmu-mir-33, mmu-mir-1958, mmu-mir-6352, mmu-mir-3112, mmu-mir-31, mmu-mir-7078, mmu-mir-16-1,
mmu-mir-6769b, mmu-mir-6926, mmu-mir-6960, mmu-mir-3067, mmu-mir-7077, mmu-mir-690, mmu-mir-3092, mmu-mir-7032, mmu-mir-155, mmu-mir-6943, mmu-mir-6990, mmu-mir-7074, mmu-mir-7071, mmu-mir-1894, mmu-mir-6971, mmu-mir-7237, mmu-mir-6937, mmu-mir-7212, mmu-mir-664, mmu-mir-365-1, mmu-mir-546, mmu-mir-5114, mmu-mir-7008, mmu-mir-210, mmu-mir-6964,
mmu-mir-18a, mmu-let-7g, mmu-mir-5618, mmu-mir-7030, mmu-mir-6335, mmu-mir-6955, mmu-mir-182, mmu-mir-7655, mmu-mir-294, mmu-mir-6998, mmu-mir-3108, mmu-mir-183, mmu-mir-7660, mmu-mir-15b, mmu-mir-3109, mmu-mir-449c, mmu-mir-877, mmu-mir-1903, mmu-mir-290a, mmu-mir-7005, mmu-let-7a-1, mmu-mir-103-2, mmu-mir-6965, mmu-mir-207, mmu-mir-7009,
mmu-mir-10b, mmu-mir-709, mmu-mir-6541, mmu-mir-6539, mmu-mir-367, mmu-mir-16-2, mmu-mir-7066, mmu-mir-7674, mmu-mir-6905, mmu-mir-5101, mmu-mir-7036b, mmu-mir-7017, mmu-mir-6911, mmu-mir-103-1, mmu-mir-511, mmu-mir-291a, mmu-mir-19a, mmu-mir-1839, mmu-mir-345, mmu-mir-26a-2, mmu-mir-6897, mmu-mir-706, mmu-mir-6418, mmu-mir-423, mmu-mir-1892,
mmu-mir-491, mmu-mir-320, mmu-mir-761, mmu-mir-3095, mmu-mir-5130, mmu-mir-5131, mmu-mir-7648, mmu-mir-6916, mmu-mir-1948, mmu-mir-5121, mmu-mir-15a, mmu-mir-6995, mmu-mir-693, mmu-mir-3061, mmu-mir-6979, mmu-mir-224, mmu-mir-7667, mmu-mir-449a, mmu-mir-7647, mmu-mir-681, mmu-mir-7238, mmu-let-7d, mmu-mir-6991, mmu-mir-5123, mmu-mir-5116,
mmu-mir-5619, mmu-mir-6963, mmu-mir-1b, mmu-mir-694, mmu-mir-7081
